Term: chronic lymphocytic leukemia
Species: Homo sapiens
Database: DISEASES (Jensen lab), experiments channel; confidence from 1 to 5
Description: A lymphocytic leukemia characterized by over production of B-cells and their accumulation in bone marrow and blood.
Identifier: DOID:1040
Synonyms: B-cell chronic lymphocytic leukaemia; chronic lymphatic leukaemia; chronic lymphatic leukemia; chronic lymphocytic leukaemia; chronic lymphoid leukemia; CLL
Parent terms: is a lymphoma; is a lymphoid leukemia

Genes annotated directly: confidence 1, TIGA (110):
SERPINB6, SLC6A19, STRN4, RPS6KB1, GNG8, LRRIQ4, ILRUN, BANK1, SPDEF, PMAIP1, OAS1, CCDC171, MAP2K2, DRD2, DAPK3, OAS2, GPSM3, CAMK2D, VMP1, PRKD2, RHOU, TERT, ADM2, NQO2, ARSJ,
E2F2, DACT3, PBX2, OAS3, TYMP, DMRTA1, FLACC1, SBF1, LRRC34, LINC03041, ACTRT3, CHKB, HDLBP, PPP6R2, CFAP53, LPP, FKRP, KLF10, FLI1, RIPK1, ZBTB7A, BMF, SYCE3, NCAPH2, LRRC31,
MGAT5, CIMAP1B, BUB1B, TSBP1, ETS1, KIF11, NSMCE4A, ID3, SLC1A5, EIF2AK4, CLTC, SSR1, HLA-DQA2, IRF2, NOTCH4, FARP2, KLHDC7B, RNFT1, CALM3, EEF2, RREB1, PTPRK, BTBD16, PTGIR, TMPRSS5,
HLA-DQB2, SKA1, SERPINB9, RPH3A, ZW10, LMF2, POT1, CREB3L3, PRKD3, SRP14, GPR37, ARSA, TACC2, CXXC1, MYNN, CLPTM1L, PACSIN1, EXOC6, MAPK8IP2, ODF1, HHEX, THEMIS, PTRH2, TUBD1, MBD1,
SEPTIN2, EOMES, MIOX, CPT1B, LINC03043, SLC6A18, QPCT, RPL11, ORC2, PIAS4

Genes annotated directly: confidence 2, TIGA (40):
ACOXL, ACTA2, ASCL2, BAK1, BCL2, BCL2L11, BUB1, C11orf21, CASP10, CASP8, CD81, CFLAR, COX4I1, DUSP22, EMC8, EXOC2, FAS, GRAMD1B, HADH, HLA-DQA1, HLA-DRB1, HLA-DRB5, HYCC2, IPCEF1, IRF4,
IRF8, ITPR3, KDSR, LEF1, MNS1, NDUFB3, OPRM1, PHLPP1, SP110, SP140, SP140L, STAMBPL1, TEX9, TSPAN32, ZNF280D
